Organism: Homo sapiens
Source: Human Phenotype Ontology gene annotations

Genes with this phenotype in their diseases (3):
- FSHB (follicle stimulating hormone subunit beta): Isolated follicle stimulating hormone deficiency (ORPHA:52901, frequent)
- NIN (ninein): Microcephalic primordial dwarfism, Dauber type (ORPHA:319675, frequent)
- TP63 (tumor protein p63): Limb-mammary syndrome (ORPHA:69085, frequent)

Phenotype: Bilateral breast hypoplasia
Underdevelopment of the breast on both sides.
Identifier: HP:0012814
Synonyms: Two underdeveloped breasts
Parent terms: is a Breast hypoplasia
